Organism: Mus musculus
Source: Alliance of Genome Resources curated wild-type expression
Aspect: anatomical structure

Genes expressed here (15):
- Bst1 (bone marrow stromal cell antigen 1): (TS28, immunohistochemistry) PMID:28340569
- Cited1 (Cbp/p300-interacting transactivator with Glu/Asp-rich carboxy-terminal domain 1): (TS28, RNA in situ) PMID:17047318
- Cygb (cytoglobin): (TS28, RNA in situ) PMID:16899760
- Dmrtb1 (DMRT-like family B with proline-rich C-terminal, 1): (TS26, RNA in situ) PMID:41630050
- Gnrh1 (gonadotropin releasing hormone 1): (TS26, immunohistochemistry) PMID:22912413; (TS25, immunohistochemistry) PMID:30881290; 1 more
- Gzmk (granzyme K): (TS28, RNA in situ) PMID:10407175
- Htr1a (5-hydroxytryptamine (serotonin) receptor 1A): (TS27, RNA in situ) PMID:16824687
- Htr1d (5-hydroxytryptamine (serotonin) receptor 1D): (TS27, RNA in situ) PMID:16824687
- Lsamp (limbic system-associated membrane protein): (TS28, RNA in situ) PMID:24633737
- Npc1 (NPC intracellular cholesterol transporter 1): (TS28, RNA in situ) PMID:10936208
- Npy1r (neuropeptide Y receptor Y1): (TS28, RNA in situ) PMID:9722158
- Oxt (oxytocin): (TS28, immunohistochemistry) PMID:10195900
- Peg3 (paternally expressed 3): (TS28, knock-in reporter) PMID:10195900
- Slc29a4 (solute carrier family 29 (nucleoside transporters), member 4): (TS28, RNA in situ) PMID:17408864
- Trerf1 (transcriptional regulating factor 1): (TS28, RNA in situ) PMID:12556907

Further genes annotated to more specific terms (17):
Adam11, Ahi1, Avp, Bsg, Epha5, Flt3, Fstl1, Kcnip1, Kcnip4, Manf, Msi1, Msi2, Myoc, Pax2, Tafa1, Tmeff1, Tub

Structure: medial preoptic area
Identifier: EMAPA:35550
Parent terms: is a preoptic area; part of hypothalamus medial zone
Child terms with annotated genes: medial preoptic nucleus (21)
